regulation of system process
Canis lupus familiaris, Gene Ontology annotations

Any process that modulates the frequency, rate or extent of a system process, a multicellular organismal process carried out by any of the organs or tissues in an organ system.

Identifier: GO:0044057
Parent terms: is a regulation of multicellular organismal process
Regulates: regulates system process
Child terms with annotated genes: regulation of nervous system process (38); regulation of digestive system process (20); regulation of endocrine process (23); regulation of excretion (2); regulation of respiratory system process (2); regulation of muscle system process (102); regulation of renal system process (8); regulation of transport across blood-brain barrier (1); regulation of blood circulation (108)
Aspect: biological process
Evidence codes: IEA electronic annotation

Genes annotated directly (2):
- CORIN (corin, serine peptidase): involved in, IEA
- DMD (dystrophin): involved in, IEA

Further genes annotated to more specific terms (233):
SCN4A, MYL3, NETO1, GBA1, HRH1, OXTR, EDN2, NLGN1, TMEM100, TNNT2, CALHM5, ATP2A2, NPY2R, NPVF, LMCD1, GJA5, ATP1A2, AQP1, GSK3A, STC1, DMPK, LPCAT3, CAV3, A0A8I3P4I4, CDK18,
FOXO3, A0A8I3RXZ7, EDNRA, CACNA1D, HCRT, CTTN, KCNE3, ADRA1B, ITGA4, ADRA1A, RYR2, BMP10, ATP2B4, HTR1A, ACTN3, EPB41, F2R, GJC1, MAPK8IP2, TBXA2R, INS, HAMP, SHANK3, KCNA5, LOC119880472,
NEUROG1, SCN1B, SHANK1, DRD2, ADORA1, INHA, CRH, INPP5K, CRY1, BMPR2, HCN4, SMAD7, ADRB2, MYMK, P2RX4, SCN3B, ZFHX2, ACP3, NKX3-1, CUX2, EHD3, SCN10A, A0A8I3PYI8, CACNB2, GDF9,
ADRB1, CHRNA7, HIP1R, AGTR1, MEF2A, PTGER3, INHBB, SLC8A1, MTG2, ABCG5, CYP19A1, SPHK1, GRK2, POMC, CHRM2, DOCK4, SCT, CAMK2G, CHRM3, NALF1, NMU, LRRK2, GATA5, SRI, GLRA1,
EDN3, F2RL1, CRHR1, ADRA1D, SLC8A3, OXT, KCNQ1, KCNH2, KCNH6, CAV1, GRM1, MYLK2, KCNMA1, MTG1, GPR171, PDGFB, ACE, OXGR1, KCNK9, CARTPT, FGB, EDNRB, CBLN1, ASPH, OR51E2,
RNLS, CACNA2D1, SLC9A1, A0A8I3NAA7, SETD3, GJA1, LMNA, DSC2, RGS2, KBTBD13, ACE2, TFF2, ATPSCKMT, NLGN2, PKP2, TNNI3K, DLG1, TIFAB, APOE, ADRA2C, AKAP6, CLDN2, SCN2B, CRY2, MYOG,
MTPN, DSP, SMAD4, ABCG8, SNTA1, DOCK5, HSF4, CLDN15, SOAT2, STRIT1, ADRA2A, MYL2, S100A1, FBXO32, ATP1B1, GPER1, TNNT1, TACR2, HAND2, KCNE2, GRP, STX1B, TMEM98, HRC, RNF207,
HDAC4, FGF10, MYOCD, PDE1C, NOTCH1, INHBA, HTR2C, TNFRSF21, ADM5, CRHBP, TACR1, CASQ2, FGG, TMEM25, FKBP1A, CST7, UCN, TGFB2, DSG2, RNF10, ADRA2B, PTPRO, ENPP7, CASQ1, EDN1,
SCN5A, TNNT3, ITGA9, TBX2, SRF, UNC80, ADRB3, GHRL, ADM, TNFRSF1B, AVPR2, STK39, TRDN, GNAQ, AVPR1B, HRH2, C12orf57, KCNE5, CCL3, NOS1, CTNNA3, FKBP1B, SVEP1, SLC1A1, LOC106559928,
PLN, PIRT, AVP, ADGRD1, ADM2, AVPR1A, TNNC1, AGT
